PCDHA2 (Homo sapiens): relations recorded in curated interaction databases

PCDHA2 interacts with CRK (IntAct) [PMID 17474147]; DDX21 (BioGRID) [PMID 22939629]; DHX15 (BioGRID) [PMID 22939629]; DIDO1 (BioGRID) [PMID 22939629]; HNRNPM (BioGRID) [PMID 22939629]; HNRNPU (BioGRID) [PMID 22939629]; HP1BP3 (BioGRID) [PMID 22939629]; NCSTN (BioGRID) [PMID 22939629]; NFIA (BioGRID) [PMID 22939629]; PCDHA10 (IntAct/BioGRID) [PMID 28514442, 33961781]; PCDHA7 (BioGRID) [PMID 33961781]; PCDHA8 (BioGRID) [PMID 33961781]; SNU13 (BioGRID) [PMID 22939629].